Organism: Homo sapiens
Source: Harmonizome dataset Roadmap Epigenomics Histone Modification Site Profiles
Set type: histone modification site profile
Association: gene-histone modification site profile associations by modification of histone near gene in cell or tissue
Measurement: histone DNA-binding by ChIP-seq

Genes (43):
- ANKRD34C (ankyrin repeat domain 34C)
- B2M (beta-2-microglobulin)
- C19orf18 (chromosome 19 open reading frame 18)
- CA10 (carbonic anhydrase 10 (inactive))
- DLX6-AS1 (DLX6 antisense RNA 1)
- DSC3 (desmocollin 3)
- EGR4 (early growth response 4)
- FAM181A (family with sequence similarity 181 member A)
- FBXO39 (F-box protein 39)
- FLJ31662
- GPR6 (G protein-coupled receptor 6)
- HMGCS1 (3-hydroxy-3-methylglutaryl-CoA synthase 1)
- HOXD1 (homeobox D1)
- ITPRID1 (ITPR interacting domain containing 1)
- KRTAP19-2 (keratin associated protein 19-2)
- LINC01551 (long independently transcribed non-coding RNA 1551)
- LOC644554 (uncharacterized LOC644554)
- MAK (male germ cell associated kinase)
- MINDY3 (MINDY lysine 48 deubiquitinase 3)
- MIR1248 (microRNA 1248)
- MIR615 (microRNA 615)
- MIR643 (microRNA 643)
- OR10H3 (olfactory receptor family 10 subfamily H member 3)
- PCDHGA5 (protocadherin gamma subfamily A, 5)
- RANBP17 (RAN binding protein 17)
- RIPPLY2 (ripply transcriptional repressor 2)
- ROCK1P1 (Rho associated coiled-coil containing protein kinase 1 pseudogene 1)
- SCG3 (secretogranin III)
- SIRPB1 (signal regulatory protein beta 1)
- SNORA65 (small nucleolar RNA, H/ACA box 65)
- SNORA70G (small nucleolar RNA, H/ACA box 70G)
- SNORA81 (small nucleolar RNA, H/ACA box 81)
- SNORD115-4 (small nucleolar RNA, C/D box 115-4)
- SNORD116-12 (small nucleolar RNA, C/D box 116-12)
- SNORD29 (small nucleolar RNA, C/D box 29)
- SNORD30 (small nucleolar RNA, C/D box 30)
- SNORD32A (small nucleolar RNA, C/D box 32A)
- SNORD33 (small nucleolar RNA, C/D box 33)
- SNORD34 (small nucleolar RNA, C/D box 34)
- SP9 (Sp9 transcription factor)
- ZFHX4 (zinc finger homeobox 4)
- ZIC4 (Zic family zinc finger 4)
- ZNF663P (zinc finger protein 663, pseudogene)

Set: H3K9me3_Th17 Primary Cells
